Set: TG(22:2(13Z,16Z)/18:1(11Z)/22:4(7Z,10Z,13Z,16Z))
Species: Homo sapiens
Database: Harmonizome dataset HMDB Metabolites of Enzymes
Link: http://www.hmdb.ca/metabolites/HMDB54432
Set type: metabolite
Association: protein-metabolite associations by manual literature curation
Measurement: association by literature curation

Genes (34):
PLB1 MOGAT3 CPT2 APOB LIPG PNLIP CEL DGAT2 SLC27A1 PNLIPRP2 LIPC LIPA LPL APOA4 LIPF PNPLA3 CES1 PNLIPRP1 APOA1 CD36 LIPE PNPLA4 CPT1A MOGAT2 APOC3
APOE MGLL CPT1B DGAT1 MOGAT1 MTTP P4HB APOA5 CETP
